Organism: Xenopus tropicalis
Source: Gene Ontology annotations
Aspect: cellular component
Evidence codes: IBA biological aspect of ancestor; IEA electronic annotation

Genes annotated directly (6):
- klhl40 (kelch like family member 40): located in, IEA | is active in, IBA
- myl4 (myosin light chain 4): is active in, IBA
- ppp1r12a (protein phosphatase 1 regulatory subunit 12A): is active in, IBA
- speg (striated muscle enriched protein kinase): located in, IEA
- ttn (titin): located in, IEA
- unc45b (unc-45 myosin chaperone B): located in, IEA

Further genes annotated to more specific terms (17):
- dst (dystonin)
- sptbn1 (spectrin, beta, non-erythrocytic 1)
- nbr1 (neighbor of BRCA1 gene 1)
- XB5889096 (myosin-binding protein C, fast-type-like)
- smpx (small muscle protein X-linked)
- mybpc3 (myosin binding protein C3)
- myom3 (myomesin 3)
- lmod3 (leiomodin 3)
- obscn (obscurin, cytoskeletal calmodulin and titin-interacting RhoGEF)
- myom1 (myomesin 1)
- lmod2 (leiomodin 2)
- mybpc1 (myosin binding protein C1)
- lrrc39 (leucine rich repeat containing 39)
- mybph (myosin binding protein H)
- myom2 (myomesin 2)
- mybpc2 (myosin binding protein C2)
- klhl41 (kelch like family member 41)

GO term: A band
The dark-staining region of a sarcomere, in which myosin thick filaments are present; the center is traversed by the paler H zone, which in turn contains the M line.
Identifier: GO:0031672
Synonyms: A disc; anisotropic disc; Q disc; transverse disc
Parent terms: is a cellular anatomical structure; part of sarcomere
Child terms with annotated genes: M band (17); H zone (1)
